Phenotype: abolished shmoo formation
Species: Schizosaccharomyces pombe
Database: PomBase single-locus phenotype annotations
Description: A cellular process phenotype in which mating projection assembly does not occur.
Identifier: FYPO:0000569
Synonyms: abolished conjugation tube formation; absent shmoo formation; mating projection assembly abolished; mating projection formation abolished; shmoo assembly abolished; shmoo formation abolished
Parent terms: is a abnormal shmoo formation
Child terms with annotated genes: elongated cell with abolished shmoo formation (60)

Genes whose perturbation gives this phenotype (12):
- byr2 (MAP kinase kinase kinase Byr2): byr2delta (deletion, microscopy) PMID:24147005
- cpc2 (40S ribosomal protein RACK1): cpc2delta (deletion, microscopy) PMID:23843946
- gms1 (Golgi UDP-galactose transmembrane transporter Gms1): gms1delta (deletion, microscopy) PMID:11447596
- mam2 (pheromone p-factor receptor Mam2): mam2delta (deletion, cell growth assay) PMID:1657593
- mam4 (protein-S isoprenylcysteine O-methyltransferase Mam4): mam4delta (deletion, microscopy) PMID:9032282
- mat1-Mc (M-specific transcription factor Mc): mat1-Mcdelta (deletion, microscopy) PMID:7900424
- nuc2 (anaphase-promoting complex TPR lobe subcomplex subunit Apc3): nuc2-663 (amino_acid_mutation, Not assayed or wild type, microscopy) PMID:7622618
- ogm1 (ER membrane protein O-mannosyltransferase Ogm1): ogm1delta (deletion, cell growth assay) PMID:15809069
- ogm4 (ER membrane O-mannosyltransferase Ogm4): ogm4delta (deletion, cell growth assay) PMID:15809069
- ras1 (GTPase Ras1): ras1delta (deletion, Particle size and count assay) PMID:23447405
- rum1 (CDK inhibitor Rum1): rum1delta (deletion, microscopy) PMID:23843946
- ste7 (meiosis specific arrestin family membrane adaptor Ste7): sms1-22E (amino_acid_mutation, Not assayed or wild type, microscopy) PMID:41844616

Further genes annotated to more specific terms (60):
abc2, ade3, alb1, atg5, atl1, cfh4, cid11, clr2, cyp3, did4, dmc1, ebp1, elp3, epe1, etf2, exo5, fmt1, fub1, git3, hri2, imp1, ksp1, liz1, mms1, msn5,
mss116, mug93, nth1, ntp1, nup37, pdi2, pfd5, pfl9, ppk13, pqr1, pzh1, rhp14, rip1, rpl3001, rps1102, rud3, SPOM_SPAC11D3.06, SPOM_SPAC11D3.15, SPOM_SPAC12B10.01C, SPOM_SPAC15A10.07, SPOM_SPAC17G6.03, SPOM_SPAC25B8.11, SPOM_SPAPB1A11.02, SPOM_SPBC16C6.01C, SPOM_SPBC16H5.12C,
SPOM_SPBC19G7.18C, SPOM_SPBC685.03, SPOM_SPBC800.11, SPOM_SPCC736.13, ssr3, trp663, tsc2, ubr1, vms1, vps20
